# ventral thalamus

Organism: Danio rerio
Source: FishEnrichr library Phenotype GeneRIF
Set type: genes linked to the term through PubMed papers that mention both

Genes (18):
anos1a, anos1b, arnt2, irx1b, kiss1, kiss1ra, kiss2, klf6a, klf7a, lhx5, mib1, otx2a, otx2b, pax6a, pcdh19, pdzrn3a, shha, tcf7l2
